Gene list: Kinetic Tremor
Species: Homo sapiens
Database: Harmonizome dataset DisGeNET Gene-Phenotype Associations
Description: Tremor that occurs during any voluntary movement. It may include visually or non-visually guided movements. Tremor during target directed movement is called intention tremor. (Human Phenotype Ontology, HP_0030186)
Link: https://www.disgenet.org/browser/0/1/0/C4551521
Set type: phenotype
Association: gene-phenotype associations curated from genetic association studies
Measurement: genetic association by data aggregation from genome-wide association and other genetic association studies

Genes (13):
AFG3L2, ATXN2, FMR1, JMJD8, MAOA, POLG, PPP1R15B, SLC6A17, SPTBN2, STUB1, SURF1, TUBB4A, XPNPEP3
